Organism: Gallus gallus
Source: Gene Ontology annotations
Aspect: cellular component
Evidence codes: IBA biological aspect of ancestor

Genes annotated directly (1):
- HAUS8 (HAUS augmin like complex subunit 8): is active in, IBA

GO term: nuclear microtubule
Any microtubule in the nucleus of a cell.
Identifier: GO:0005880
Parent terms: is a microtubule; part of nucleus
